PFOCR Pathways 2023
Organism: Homo sapiens
Source: Enrichr
Each entry lists genes read from a pathway figure of a published paper.

PMC7140927 F1: EGR2, ICE1, ERF, SOS2, SOS1
PMC7527441 F1: IL33, ARG1, TSLP, IL25, AREG
PMC6854496 F1: NOP14, MAVS, DUSP11, TBK1, TST, IRF3, MRPL18, IRF7
PMC6090282 F13: SRC, JUN, MGMT, FOS, TRPC1, MTOR
PMC7059126 F1: POMC, MC1R, TRPA1, PLP2, MITF, TYR
PMC6993871 F6: EBP, LSS, HMGCR, DHCR24, DHCR7, MARCHF6
PMC6986718 F3: PPARA, NR0B2, CRK, TRAF2, GRB2, FRK
PMC7449905 F9: PAK1, TAFAZZIN, TEAD1, TEAD2, TEAD3, TEAD4
PMC3744028 F9: PAK1, RAC1, CCN2, TGFBR1, EGFR
PMC4052696 F7: CDON, PRKCD, JUP, GNAS, TGFA
PMC7507458 F1: LATS2, LATS1, TAFAZZIN, MST1, SAV1
PMC7408918 F1: AR, SRC, MAK, MTOR, RAF1
PMC7054714 F5: C5, IL6R, TCN1, CGAS, MTOR, C3
PMC3641677 F4: RHEB, PTEN, IGF1, TSC2, TSC1, EIF4E, IGF1R
PMC6996551 F1: CDK6, CDK4, TSC2, MTOR, EGFR
PMC7672634 F1: ATF2, MAPKAPK2, STAT3, HGF, PLP2, CRK, GRB2, ITPR1
PMC7705468 F1: EGR1, COIL, EBP, SCX, BGN, SOX9, HIF1A, FOXO1
PMC7565148 F7: TLR2, MYD88, SYK, CXCL2, CXCL1, TLR4
PMC7565128 F1: EGF, JUN, SHH, PTCH1, GLI1, EGFR
PMC6823706 F3: PC, IRS2, PCX, PDK1, MTOR, FOXO1
PMC5686148 F8: G6PD, PLK1, G6PDX, CDK2, CDK1, FOXM1, CDC25C
PMC7554303 F2: TLR2, TRADD, MAK, FADD, CD36
PMC4595210 F4: EGR2, MAP2K2, EGR3, ADORA2B, ARRDC3, ANGPTL4, HES1, CP
PMC6907741 F3: SMAD3, RELA, SMAD4, VTCN1, STAT3, HIF1A
PMC7438569 F1: NMNAT2, NAMPT, NMNAT1, CD38, NMNAT3
PMC7223478 F4: EDN1, ACE, GC, SEMA3G, AGT, SOD2
PMC6595533 F2: CR1, CORT, IL1R1, IL1R2, NLRP3, HMGB1
PMC7985550 F3: INS2, BMP4, MMP2, PTEN, IGF1, MMP9, INS, RUNX2
PMC7765927 F2: TLR2, MMP2, CXCL1, MMP9, MTOR, CXCL5
PMC7577085 F2: TRAF6, NLRP3, GRB2, TRAK1, CIITA, TLR4, USF1
PMC7720507 F6: NPS, IMPACT, CD63, CD9, CD81, EEA1
PMC7397661 F3: CDH2, CDH1, HMGA2, AKT2, ENAH
PMC7015854 F2: MAL, DHDH, CIT, TYR, DCN
PMC7137946 F1: AR, TH, SPR, PAH, TYR, DHFR
PMC8046021 F1: IRS1, HGF, HPSE, PIR, MMP9
PMC7189756 F8: STAT1, STAT3, MAK, LSR, EIF4E, JAK1
PMC3418323 F5: LIF, NANOG, GRB2, JAK1, FGF4, TBX3
PMC8004226 F6: ACHE, RAD51, JUN, HDAC2, PTPN6, TYR
PMC4052696 F9: SMAD3, AR, SMAD2, SMAD4, OCIAD2, SMAD7, TGFBR1
PMC7818013 F3: MDC1, RNF168, RAD51, RIF1, BRCA1, RNF8
